Erythema
Homo sapiens, DisGeNET, curated associations

UMLS: C0041834
Class: Disease or Syndrome

Associated genes (4):
- XRCC1 (X-ray repair cross complementing 1): score 0.32; CTD; 1 papers
- ACSL4 (acyl-CoA synthetase long chain family member 4): score 0.31; CTD; 1 papers
- C9 (complement C9): score 0.30; CTD; 1 papers
- COL2A1 (collagen type II alpha 1 chain): score 0.30; CTD; 2 papers
